Organism: Homo sapiens
Source: Enrichr library Reactome 2022
Set type: genes taking part in a curated pathway
Resource: https://reactome.org/download-data

Genes (23):
- RIPK3 (receptor interacting serine/threonine kinase 3)
- TRAF6 (TNF receptor associated factor 6)
- UBE2N (ubiquitin conjugating enzyme E2 N)
- UBB (ubiquitin B)
- TMED7-TICAM2 (TMED7-TICAM2 readthrough)
- RPS27A (ribosomal protein S27a)
- IKBKB (inhibitor of nuclear factor kappa B kinase subunit beta)
- RIPK1 (receptor interacting serine/threonine kinase 1)
- TLR4 (toll like receptor 4)
- UBE2D2 (ubiquitin conjugating enzyme E2 D2)
- UBC (ubiquitin C)
- NDUFA2 (NADH:ubiquinone oxidoreductase subunit A2)
- CHUK (component of inhibitor of nuclear factor kappa B kinase complex)
- LY96 (lymphocyte antigen 96)
- IKBKG (inhibitor of nuclear factor kappa B kinase regulatory subunit gamma)
- UBA52 (ubiquitin A-52 residue ribosomal protein fusion product 1)
- BIRC3 (baculoviral IAP repeat containing 3)
- UBE2V1 (ubiquitin conjugating enzyme E2 V1)
- UBE2D1 (ubiquitin conjugating enzyme E2 D1)
- SARM1 (sterile alpha and TIR motif containing 1)
- BIRC2 (baculoviral IAP repeat containing 2)
- UBE2D3 (ubiquitin conjugating enzyme E2 D3)
- TICAM1 (TIR domain containing adaptor molecule 1)

Gene list: IKK Complex Recruitment Mediated By RIP1 R-HSA-937041
